# Tail_fin

Organism: Homo sapiens
Source: Enrichr library Jensen TISSUES
Set type: genes or proteins expressed in a tissue or cell type
Resource: http://tissues.jensenlab.org/

Genes (10):
- H2AZ2 (H2A.Z variant histone 2)
- THRB (thyroid hormone receptor beta)
- TIMM50 (translocase of inner mitochondrial membrane 50)
- MT-CO1 (mitochondrially encoded cytochrome c oxidase I)
- SHH (sonic hedgehog signaling molecule)
- RASEF (RAS and EF-hand domain containing)
- LARP7 (La ribonucleoprotein 7, transcriptional regulator)
- TXNRD2 (thioredoxin reductase 2)
- KLF9 (KLF transcription factor 9)
- CHRD (chordin)
